'de novo' protein folding
Candida albicans SC5314, Gene Ontology annotations

The process of assisting in the folding of a nascent peptide chain into its correct tertiary structure.

Identifier: GO:0006458
Synonyms: nascent chain protein folding
Parent terms: is a protein folding
Child terms with annotated genes: 'de novo' cotranslational protein folding (3)
Aspect: biological process
Evidence codes: IBA biological aspect of ancestor; IEA electronic annotation

Genes annotated directly (2):
- CAALFM_C402240CA (uncharacterized protein): acts upstream of or within, IEA | involved in, IBA
- ROT1 (Rot1p): involved in, IBA

Further genes annotated to more specific terms (3):
CAALFM_C700210CA, CAALFM_CR09240CA, ZUO1
